Organism: Caenorhabditis elegans
Source: GTRD 18.06 (part 2 of 2)
Method: at least one ChIP-seq meta-cluster of the factor in the promoter, -1000 to +100 bp from the transcription start site

Bound genes, continued:
C31H5.6 C42D8.1 E03E2.t1 T28B4.t1 tasp-1 nhr-143 K10D2.10 pho-9 C44B7.17 hgo-1 T06D8.12 Y38A10A.8 vpr-1 F14B6.6 M57.t1 Y22D7AL.10 linc-49 rab-11.1 C14C11.4 T04A8.17 tes-1 coq-3 cpi-1 C48E7.1 F32H5.1
21ur-6489 ZK673.2 21ur-11474 fbxa-87 21ur-2239 K06G5.5 F40B5.2 ttll-15 par-1 eps-8 21ur-1984 21ur-12960 T04C12.15 ugt-7 ZK1067.t1 H03A11.10 ZK836.19 hlh-30 T14G11.1 fbxb-85 Y58A7A.5 lido-7 T09B9.4 gst-36 xbx-6
eel-1 B0412.6 21ur-14482 fbxa-79 crh-1 B0244.t3 prk-2 prel-3 pgp-1 F09E5.11 F41H10.36 klp-11 21ur-13241 F33H2.8 rom-4 21ur-13424 C16C2.9 rps-18 lin-23 cyp-13A5 Y54G2A.t5 lev-9 cct-8 fbxa-30 C36E8.11
crb-3 C51E3.10 F35B12.10 F58G1.11 cec-5 bud-31 let-805 K11E4.7 tctn-1 erfa-1 F15A8.19 fbxa-89 rpa-4 ZC449.7 linc-138 F14H3.12 K11E4.t6 T05E7.1 ZC196.4 kin-4 F36A2.7 lsy-22 E04F6.6 pqn-87 C27C12.1
sym-3 T10B5.7 R09H10.3 col-62 T02G6.12 col-74 ZK994.7 K06A4.t1 R03E9.10 T16G1.4 F42C5.14 R193.2 wve-1 trm-2A K08C7.9 ints-4 T24A11.7 clc-19 egl-13 F58B4.5 nspc-17 hmit-1.3 21ur-4291 21ur-10851 hsr-9
T06H11.13 D1054.5 Y82E9BL.12 ZK622.8 ugt-22 21ur-8653 21ur-792 tag-30 21ur-12215 math-15 Y75B12B.16 clec-26 M163.t2 akir-1 coq-1 pbs-1 F53C11.1 twk-5 21ur-3341 Y7A5A.6 C49G7.10 sec-61.B W02D3.4 B0393.9 dod-19
21ur-7204 unc-60 cchl-1 cct-2 C52E4.8 W02C12.4 21ur-13256 21ur-12657 21ur-9277 dhs-8 gen-1 epg-5 21ur-10297 madf-9 F28A12.7 ipla-6 Y119C1B.13 rpl-7 F13B12.1 K06A4.7 asg-2 K09E9.9 WBGene00021803 C08B6.2 AH9.7
tram-1 dhs-3 21ur-4707 ZK1240.2 C41C4.9 vit-5 21ur-8660 ugt-53 gst-42 spp-1 H06I04.9 T14F9.19 smcr-8 Y66D12A.28 lgg-2 dhs-14 T03G6.t1 vha-16 ndua-8 kola-2 21ur-3045 nhr-203 acox-3 C07E3.15 tiar-1
F56F3.11 W09C5.15 T22C1.1 algn-5 eef-1B.2 cyp-33C2 ger-1 linc-103 21ur-6860 ltah-1.2 srlf-7 21ur-15083 ekl-1 cyp-14A1 pqn-53 Y67D8A.9 aprt-1 grk-1 F39B2.14 decr-1.1 21ur-3210 lgc-25 dct-18 ippk-1 F12D9.t3
T24H7.6 F33D4.4 spp-25 F18E2.8 F43G6.14 B0546.4 21ur-2361 golg-5 F56H11.9 rps-29 W05B5.1 R12B2.10 skr-19 K07B1.4 21ur-4564 uggt-1 C33E10.9 C34F6.11 Y43F8B.23 trr-1 srh-89 21ur-14023 rpl-17 F59C12.11 C02D4.t1
K09F6.7 aat-8 haf-3 M28.8 C16H3.3 H06I04.11 ify-1 F41E6.5 ZK899.10 nhr-114 C03H12.1 T13H2.9 21ur-14903 dhc-3 smg-2 idhg-2 ctf-4 plpp-1.3 21ur-11431 C46G7.1 ins-35 fbxa-209 elmd-1 F52H2.t2 W03C9.9
nhr-287 vpat-1 D1046.6 F57G8.t3 clec-44 adr-1 cyn-11 C34H4.2 smc-5 gad-3 21ur-5726 tmem-184 clec-49 jtr-1 T25B6.10 R10E9.3 T26F2.2 sor-3 C07D8.6 linc-27 21ur-2749 nhr-35 21ur-9311 T25B2.2 Y54G2A.70
srh-16 R04E5.t3 R04F11.2 C46C11.5 aqp-11 H10E21.1 T18H9.9 F27D4.4 21ur-11151 T27F7.11 W01D2.7 aco-2 R13D7.5 gsa-1 ZK816.8 unc-78 gad-1 spr-2 21ur-6917 rab-8 21ur-11529 Y18D10A.3 clec-204 cdc-14 F38B7.16
rte-1 idhb-1 lit-1 F57B10.17 fbxa-25 nhr-40 F16A11.13 nmat-2 stau-1 F19C6.2 Y23H5B.10 Y39B6A.43 fzr-1 C06A12.17 alh-1 fbxa-55 str-135 mth-1 T11F9.25 str-60 mir-4936 pnc-1 natb-1 C18D11.3 F47H4.2
H12D21.17 knl-1 pdhk-2 top-2 T04C12.24 pry-1 F52E10.7 C52G5.10 nhr-226 sta-1 T05A6.16 B0244.7 Y40C7B.4 F57A8.9 spcs-3 M03A1.11 B0205.13 T26C11.t1 wapl-1 D1007.22 set-26 C52B9.4 cyp-25A2 mir-47 Y75B8A.28
21ur-5104 mdt-9 Y41C4A.25 memb-1 aqp-1 sec-22 T25C12.10 K08D8.6 Y105C5B.9 rpa-2 21ur-14079 21ur-5354 C26C6.13 E04F6.15 nex-2 F52H2.10 Y58A7A.11 eat-17 21ur-4971 Y113G7A.13 dyf-2 prp-19 ZK1240.6 F22G12.8 Y69A2AR.37
dhrs-4 ced-12 Y82E9BR.3 F35A5.t1 C03B1.7 viln-1 pgp-9 pgk-1 prx-13 C26G2.t1 Y39A1A.29 frl-1 F56F3.10 F49C12.12 pph-4.1 C16C2.10 K02A4.9 clec-23 nsph-2 F43G6.8 C27C12.4 scl-2 F31B12.t1 21ur-6650 T04F8.7
ztf-2 pnp-1 pnk-1 C47E12.13 ZK637.14 clec-150 pes-4 K05C4.2 sma-10 ZK899.2 C34F6.18 vha-15 Y59E9AL.36 C46C2.2 R53.11 D1054.18 F52E1.15 acd-3 F26F2.7 F19H8.6 dct-17 nhr-170 ZK1320.2 F31E8.4 21ur-8450
nhr-135 21ur-8844 M01G12.9 H06I04.8 mir-72 F10E9.5 dhhc-2 K07A9.5 pes-5 K06G5.6 fum-1 21ur-7402 Y51H7BR.9 mex-1 bath-46 nhr-68 mev-1 F29F11.15 asb-2 wrk-1 C18B12.9 C05C9.t1 pfas-1 semo-1 21ur-13140
calu-1 anr-46 ttr-49 F42A9.11 T05A6.15 H09I01.4 K08E7.11 C25F6.15 Y40C5A.17 hrg-11.3 K07C10.2 K11H3.9 T19H5.4 F43C9.8 pqn-52 eef-1B.1 srw-89 H10D18.6 mir-1830 dlk-1 unc-115 hda-11 C09E7.7 F43C11.8 pfkb-1.1
uig-1 rga-8 F39B1.t1 fpn-1.1 21ur-6692 tkt-1 C34B4.10 unc-43 D1046.t1 lin-40 frm-10 linc-38 fbxa-137 btb-9 F09E10.14 lin-54 R06C1.10 C18A3.14 F48A9.2 T16G12.1 B0457.6 R09H10.5 rsp-2 H20E11.3 ndub-7
K11H12.13 epg-9 let-413 F15B9.t1 K08B12.6 T12B5.9 elt-4 rpl-9 mec-10 arrd-7 W10C8.13 C14F11.31 F59C6.15 C10F3.15 T01C8.3 Y53C12B.1 21ur-8587 Y56A3A.31 cdf-2 maa-1 21ur-13796 H09I01.2 fntb-1 F32D8.14 C46C2.12
pals-19 R04E5.t6 F42C5.16 21ur-8325 pin-2 F42A9.17 cpz-2 nhr-206 C16D9.t2 rps-20 C44B7.11 vps-35 cld-1 frm-4 W04D2.7 K08H2.t1 F12D9.t1 pbs-3 F57G12.6 ttr-41 C05E7.t2 R10E8.6 idh-2 21ur-3995 mir-8192
C10G8.9 serr-1 bli-6 C30G4.4 R13A5.7 cyp-13A6 T18D3.6 C24F3.2 C08F8.9 D2085.7 T10B5.4 F35C11.4 C39F7.5 R10D12.8 mfsd-13.1 lec-10 Y46E12BL.2 Y50D4A.10 C28G1.6 C41H7.10 drr-1 gst-1 C12C8.t5 haf-7 cap-1
C36E6.2 angl-1 M163.12 phf-14 ssb-1 F58G6.7 pkc-1 ZK970.11 clec-63 F15A8.t2 rab-18 ent-4 C30E1.8 F56A11.12 W05H9.4 Y75B8A.31 srr-2 sdz-11 ZC504.7 alp-1 C08G9.9 T01C8.9 syx-5 trap-3 C24H11.13
C52E4.14 spas-1 T01B7.5 srpr-1.1 lys-1 R160.11 21ur-8177 21ur-13202 rbg-2 sid-3 H16O14.77 F19H6.t1 pgm-2 B0348.1 R02D5.3 mig-10 F59A3.2 F45B8.9 C34C12.2 D2013.11 Y25C1A.t2 usp-4 ccch-3 F16A11.9 21ur-3901
F45G2.12 C14F11.14 Y53C12A.t1 mrpl-23 C25F6.10 stt-3 F48E8.8 C45B2.3 DL2.1 21ur-12930 2RSSE.4 ins-7 21ur-14513 kel-8 gst-5 mir-58.1 21ur-12695 kri-1 dnj-9 C36A4.12 K05F1.6 C13C4.6 ZC47.8 acbp-1 epg-7
R06C1.8 F54H5.10 T16G1.7 B0252.5 ncx-6 tmed-10 F59C12.7 mca-3 F10C2.3 C06G1.t3 Y7A9D.65 C27H5.2 linc-118 B0252.1 ZC328.3 C49A9.3 linc-50 C14B9.t1 T19D2.10 nhr-176 T12G3.9 C34E11.20 ocr-3 21ur-13467 srrt-1
K09F5.9 T04A8.8 hsd-3 taf-11.1 T19C4.11 nhr-180 saeg-2 dgn-1 C34C12.8 Y39B6A.t8 F44D12.17 ZK973.15 let-7 W04D12.2 F27C1.17 T26A8.6 asp-2 rpr-1 K11G12.6 F38B7.15 calf-1 F28F8.11 T03F1.6 T04F3.6 vwa-8
ceh-37 W09D6.t2 C41C4.11 Y49E10.5 F15B9.14 F21F3.6 acs-4 F58F12.1 fbxa-147 C28G1.10 ppm-1.A C17E4.18 dhs-23 C08H9.16 aka-1 ugt-33 pgp-3 Y105C5A.13 C35B1.2 21ur-3044 clsp-1 lin-25 pdi-3 ceh-18 pde-6
ajm-1 nhr-201 R01H5.2 simr-1 rpsa-1 snt-2 srpa-68 cah-5 K10C8.5 K02D7.t1 gst-22 T01C1.9 21ur-13751 pkc-3 C50B8.4 clec-78 dpyd-1 K11H3.11 F29F11.8 F54C9.3 kin-10 F13H6.9 egl-4 ZK678.t1 Y97E10AL.4
Y71G12B.35 ZK1055.5 F19G12.10 21ur-14454 Y51A2D.38 nhr-11 plp-2 21ur-10367 T25B6.t2 ZK994.9 C13F10.6 soc-2 F28C1.3 mif-3 fbxa-33 kola-5 H06A10.3 F22F1.7 F53H4.4 ctsa-4.2 crml-1 21ur-14129 serp-1.1 comt-2 wht-1
K08D8.4 C39H7.4 rfip-2 ZK622.t1 K11C4.6 str-39 math-37 taf-11.2 21ur-3204 F53G12.12 fib-1 Y67A10A.14 21ur-11152 wht-3 fbxa-189 rga-1 chup-1 T28C12.t1 T02E1.9 B0491.6 otpl-3 K04C2.11 F13G3.14 Y53F4B.48 Y57A10A.13
larp-1 scc-2 ifet-1 cyp-34A9 Y67D8A.6 C17C3.23 F39E9.10 C18A11.3 F21A3.10 K08D8.7 F29F11.13 K03B8.t1 wdr-62 ZC190.13 F55G7.6 T05H4.16 his-5 F27D9.13 21ur-10811 C26C6.12 R08A2.2 fbxa-27 ecps-1 ech-1.2 ept-1
F42H10.6 T05A6.13 spp-31 pho-1 lis-1 prx-6 ttm-5 clpp-1 sysm-1 mms-19 sir-2.2 ift-43 F39D8.3 K04C1.2 etr-1 elp-1 Y40C5A.20 tmbi-4 F38G1.t2 msi-1 nstp-8 rps-15A 21ur-14978 B0280.22 zip-10
C17E7.13 Y73E7A.3 lgg-1 F26D11.13 cup-5 snap-1 C24B5.4 C16D9.13 acl-7 srz-40 F08G5.3 dnj-16 F12F6.14 21ur-10901 pyr-1 M88.10 rgs-5 dlat-1 K11E4.9 dre-1 hrg-10 ifc-1 vps-60 cyp-37B1 sms-1
21ur-13770 ZK783.8 K07A1.t1 F31F7.7 21ur-1580 F55B11.4 F52B10.15 wip-1 lep-5 mir-239.1 fbxa-39 sec-16A.2 C02D5.2 F28H6.8 C18C4.17 R12B2.9 mir-2216 rbg-1 ZK287.7 Y54G2A.76 mif-4 21ur-9355 vit-4 klp-7 F46H5.2
T05B11.10 lec-1 ZK973.8 F44A2.10 C14F5.10 npp-6 acl-5 F17A2.t1 aex-5 srh-166 Y87G2A.16 ZC204.14 mau-2 sup-5 Y111B2A.33 copd-1 let-19 K11E4.t2 rps-25 haps-1 wht-7 R07E3.4 mec-6 F57G8.13 mir-239.2
pals-24 mir-4920 snr-4 pbrm-1 C24H11.2 F36G9.13 21ur-1233 let-502 mir-77 slc-17.5 Y106G6H.1 folt-2 C46C2.8 fbxa-85 F58A3.6 rtw-6 21ur-3402 T01D3.6 lin-35 farl-11 21ur-8297 C44B7.7 cbp-2 C16C8.t2 aqp-10
xbp-1 B0361.13 R11B5.3 epc-1 C05D2.8 spp-16 ril-2 Y57G11C.3 psa-3 ins-12 21ur-6852 K04F10.1 21ur-9221 C16D9.10 tir-1 linc-100 21ur-14693 C36A4.14 rhr-1 21ur-151 F10C1.16 21ur-13331 sid-1 21ur-8190 R09A1.3
C06B3.6 C52G5.9 iscu-1 F37C4.8 coel-1 K02E10.6 dnj-5 ncs-5 F18E2.14 M03B6.4 T24G10.2 crt-1 21ur-4612 pgph-3 bckd-1A cpt-2 xpo-7 K08D8.3 cogc-2 C11E4.8 trap-1 C52E2.4 T04D3.5 ZK1290.22 K07G5.5
R13H4.13 F44A6.5 smn-1 cnnm-2 C15H9.2 rpoa-2 mrpl-55 AH9.3 21ur-3937 nhr-151 2L52.1 T24B8.22 Y37E11C.3 F22B7.16 glo-1 col-38 ifb-2 Y47H10A.5 F49E2.8 F59G1.14 hadb-1 F44A2.7 lact-3 21ur-8889 C10H11.12
tbx-2 rme-1 T18D3.t1 ugt-26 ZK617.10 F13H6.11 nep-17 Y25C1A.8 linc-33 K08H2.10 lsl-1 21ur-1035 nlp-40 pdp-1 Y24F12A.1 ZC64.8 C33B4.4 lin-59 ash-2 DY3.8 ragc-1 ZK688.7 21ur-14906 VF15C11L.1 21ur-12668
rps-24 Y62H9A.13 Y15E3A.11 ugt-16 W01C8.5 F57F4.5 srpr-2.1 F54B11.11 K09E9.12 rpl-7A Y51A2D.26 paqr-1 R04D3.t2 sys-1 F38B6.4 F58A6.12 ril-1 gskl-1 K11C4.t1 Y66H1A.5 F33H12.7 21ur-7761 Y105C5B.19 K03C7.14 mpdu-1
F47B8.17 F22B3.16 pgap-3 F27E5.9 F33D11.15 M106.3 F35C8.5 rpl-5 his-3 21ur-7484 ZK896.5 magi-1 21ur-15001 kola-3 H06H21.8 21ur-2296 ZK265.10 larp-5 C13C4.7 cpsf-1 W03A5.8 mir-4934 Y42H9AR.4 F13H8.2 Y53G8AR.10
F58E6.8 ZK899.9 ZC373.5 ZK822.t1 jhdm-1 M02E1.1 ani-3 C45E5.1 C25F9.9 lgg-3 tag-342 dgat-2 fbxa-176 prpf-4 nhr-86 tsp-9 rpl-13 K03H9.8 rad-54.L2 F11C1.7 Y15E3A.12 smr-1 F07A11.15 Y49E10.36 ZK1320.3
wht-2 K07F5.12 F25F6.t2 add-2 hosl-1 C05G6.t1 sms-5 K08D12.3 21ur-6651 T19D7.11 F07A11.9 21ur-941 W03G1.2 F46F3.15 tre-2 C14A4.7 ZK783.t1 21ur-13371 patr-1 atx-2 F10F2.10 T19D12.1 21ur-434 Y4C6B.t1 T09A5.20
cox-5B mpz-3 F09B9.t1 rab-7 ZK154.5 K08F9.1 T01B4.t1 fli-1 21ur-12369 spd-2 F52D1.2 lin-13 Y39G10AR.16 21ur-11313 lpd-9 F55A11.13 C55A6.1 K11H12.12 F27C1.16 R03E9.8 atg-16.2 B0212.t1 cul-6 T07H6.t1 rab-1
21ur-11083 spcs-2 ech-4 mgrn-1 F31B12.6 nhr-13 clec-48 F21D5.7 C34F6.7 abt-2 hgap-1 clec-43 Y97E10C.1 ZC412.t1 ZK858.6 ZK20.8 B0250.5 pycr-1 Y14H12A.1 B0302.5 F33H2.3 dhs-13 ZK418.7 Y43D4A.t2 lron-10
rps-10 21ur-15618 vps-13A his-62 imp-2 21ur-8718 W10G11.19 F49C5.t2 twk-33 alg-1 21ur-14662 T04C9.8 T01C1.t1 21ur-1661 dad-1 Y23H5B.13 R04A9.t1 F28F5.t1 fbxa-99 21ur-6576 E02H9.2 R07E5.16 T21C12.9 bath-40 pdxk-1
gclm-1 tomm-20 F35F11.4 pdi-1 hrg-4 F33D11.t2 srj-49 C29G2.6 F36D4.5 T28F4.1 ttm-1 21ur-3962 M04B2.11 rib-2 F57G12.1 mir-5549 uba-5 ppk-3 fbxa-105 jmjc-1 K08E7.12 gbb-1 B0395.10 tat-4 act-5
F54E7.11 C14F5.11 C06G1.t2 C37E2.9 Y34B4A.2 nhr-131 21ur-13268 21ur-4388 F12F6.11 D2023.14 F10C1.17 F42G2.t1 F31E8.8 rcd-1 mir-392 21ur-14611 aat-4 F43E12.4 zip-2 K02B9.7 ndk-1 oac-5 C14C10.8 Y59E1B.5 mir-80
F17C11.15 W03D2.11 T14F9.16 F09E10.10 tbc-14 ivns-1 Y105C5A.24 Y69A2AR.t2 F42G2.9 sel-12 21ur-12998 Y52B11A.16 Y54G9A.12 F13B12.2 C02F4.9 usp-14 B0393.12 nkat-3 sec-16A.1 T27A3.12 R08D7.8 dagl-2 F42G8.16 F28F5.11 rabr-1
fbl-1 C17G10.14 W01A11.1 W10G11.t2 srr-6 K03H1.19 C18A3.12 R148.3 gpa-9 mrg-1 mir-253 ZK507.t1 C24F3.7 F28F8.t3 C49A9.10 B0495.7 T22C1.12 C53D6.6 srpr-2.2 T21H3.1 pigm-1 M03A1.12 T23F1.t2 cbp-3 Y37B11A.3
nhr-177 ddb-1 F25F6.2 W01A8.8 pcrg-1 trpl-2 F13D11.4 F08F1.t1 F40F11.3 fbxa-138 cash-1 C32D5.14 F49E2.2 pola-1 F22H10.2 R102.4 dct-6 Y71G12B.37 T05A6.14 cpr-6 math-21 R12G8.3 C56A3.4 ugt-64 fbxa-134
thn-1 21ur-982 H28G03.2 F26C11.1 pgp-6 vhp-1 dnj-19 F25H2.15 H14A12.3 21ur-12881 F31E9.8 Y51H4A.25 snr-3 lec-6 Y18H1A.11 K11D9.10 Y38A10A.10 math-14 sph-1 vdac-1 T07H6.t2 cyn-7 21ur-13795 ZC64.17 csnk-1
F13D11.7 kin-20 cdr-2 F52H2.t1 21ur-4078 cyc-1 T04C12.19 Y51H4A.939 lys-2 bris-1 Y82E9BR.14 pir-2 cpr-3 gln-3 T01H8.6 ZK1251.14 nhr-213 ZK742.3 21ur-13163 F59C12.9 max-2 prx-12 F23H12.3 eat-6 Y43F8C.22
nhr-247 gda-1 abt-4 F07A11.4 T16D1.t1 Y110A7A.9 zyg-1 tmem-131 mce-1 AH10.10 C06E4.t1 Y71F9AL.21 T20F7.3 C33G3.12 sgca-1 C04C11.6 C26F1.3 Y60A3A.25 W06D4.3 anr-12 tag-321 Y44A6C.4 T19D2.11 21ur-7908 mog-1
C23H4.6 D1046.16 C04F5.9 mrps-7 ZK973.19 trpl-5 cyk-1 21ur-3838 fbxa-24 odr-4 C35B8.6 spp-13 ZK643.9 his-24 acl-6 nhr-178 21ur-9818 cyp-35C1 F32E10.10 bca-1 Y95B8A.13 brc-2 hrpk-1 pabp-2 nxf-1
C44C10.11 ugt-54 21ur-5281 T14F9.t1 nhr-210 F58F9.4 faah-3 hrpu-1 ptrn-1 clec-89 ltd-1 K01G5.10 T21B4.18 ifp-1 ain-1 21ur-12422 ZK228.t1 cmtr-1 glb-5 C03F11.t1 F53F8.10 lron-7 K03H1.18 cept-2 gsp-2
fipr-17 scyl-1 arl-7 C49F5.t1 21ur-4803 hrpr-1 str-117 pgp-8 F46F3.18 mccc-1 21ur-2485 K04A8.t2 ttc-4 C53C7.t1 C49G7.7 T06H11.17 nhr-48 Y53C12A.12 F10D2.10 F08G5.t3 C39B5.14 ZC506.1 ifd-1 lelo-2 kxd-1
M79.10 clh-5 mbk-1 21ur-673 col-185 Y53C10A.18 npp-8 Y39A1A.22 D2024.15 irg-8 C26F1.13 T19C9.8 21ur-7892 F10C1.9 peb-1 C53D6.11 cest-15 21ur-10615 mfsd-8.2 Y41D4B.4 ZK1251.3 F53G12.16 ech-2 T03F7.14 nta-1
C49C3.10 Y22F5A.9 nhr-193 Y49F6B.8 rpl-24 ZK40.7 rpl-29 saeg-1 elo-6 spp-8 Y106G6E.7 H06I04.12 T07D3.9 hrg-6 klp-16 eor-2 21ur-7680 C30F12.4 tbc-13 pes-9 acox-1.1 adm-2 21ur-6093 rbbp-5 T23F1.t1
Y47D3A.1 C06A1.9 nhr-42 F35H8.t1 F38B7.3 gfrl-1 21ur-168 cox-4 21ur-8015 atg-18 Y56A3A.37 drr-2 ldh-1 bli-4 chc-1 rpb-8 F25F6.3 nrd-1 aex-4 C32H11.4 ZK688.5 F35B12.13 21ur-11175 spig-12 Y82E9BR.5
F42H10.9 M01E5.t1 Y111B2A.34 hrg-3 ufbp-1 C49A9.2 K02C4.8 hars-1 F53C11.5 K10H10.11 abhd-5.2 Y38F2AR.16 folt-1 C03B1.16 ears-2 lpd-2 rpl-32 21ur-189 fil-1 R186.8 asm-3 F44E7.17 F52G3.1 kat-1 lnkn-1
mml-1 R12G8.4 K07H8.16 C04E7.7 F44E5.5 Y97E10AR.6 F54D5.23 nhr-99 akap-17A Y55F3BR.9 ZK262.17 C43G2.25 col-2 sdha-1 F14D7.6 T25D10.1 F55D12.2 21ur-10890 F19C6.11 scav-1 Y57G11C.5 Y102A11A.3 nhr-115 K02C4.5 phdh-1
K08B5.4 C01B7.10 hinf-1 linc-46 nhr-8 F42D1.7 K08F9.3 istr-1 F09E5.3 21ur-6515 mans-1 clc-15 R10E8.8 T19D7.6 scpr-1 Y71H2AM.3 cest-2.2 dlhd-1 E03E2.2 twf-2 cids-2 Y24D9A.9 fbxl-2 F20D12.12 rbx-1
21ur-14025 M01E10.t2 T04C10.8 K01D12.18 F28H6.4 nhr-291 T24A11.8 F19C6.5 dhs-18 M163.20 Y94H6A.2 C37E2.8 F08G5.18 lsy-13 fbxc-28 nhl-2 lon-2 pmp-4 cest-1.2 hda-6 Y71F9B.9 Y43D4A.5 T08B1.1 gmpr-1 clec-72
F09F3.18 21ur-12911 21ur-944 T26H5.10 T16G1.5 uda-1 clc-23 F35H8.10 21ur-11604 fbxa-127 nhr-66 upb-1 C47G2.22 W02G9.t1 mtch-1 ubr-5 Y59A8B.24 F40F9.15 mir-53 rbc-2 21ur-1572 lec-9 F46H6.8 lmd-1 srh-237
hat-1 T19E7.25 nipa-1 ZK1290.5 acy-3 lin-38 aaim-1 B0336.12 F20G2.9 irg-3 C02F5.12 C54D2.14 exo-1 C54D10.13 H22K11.9 F22F1.6 21ur-7385 Y65B4BR.10 cpt-4 C27A12.t1 T06C12.12 vtip-1 W02F12.4 ntl-2.1 disl-2
21ur-15150 cyp-33E2 W04D2.13 sago-1 slcr-46.1 W10C8.16 R07G3.12 otub-2 ikke-1 F31F7.1 acs-14 atf-4 bcf-1 F49C5.t4 gfi-3 21ur-4887 C36F7.10 C26B2.7 nhr-59 rae-1 21ur-9943 fip-4 srg-19 ZK20.9 21ur-10530
swt-6 tra-1 Y55F3BR.17 M03F4.10 gex-3 clec-6 C50F4.1 gba-4 lbp-5 spat-1 21ur-2764 egl-44 trak-1 mir-353 gcsh-2 hpo-13 swsn-6 twk-26 ubl-5 Y54F10AM.6 Y48B6A.18 egl-9 gtnt-42 nhr-228 mog-4
ZK994.11 21ur-10510 Y57G11C.1146 oac-32 lin-9 T28C6.8 sec-61.A intk-1 F59B1.6 ZK697.14 D1053.5 duxl-1 21ur-15295 C49C3.3 cyp-13A2 F22F1.t7 21ur-12075 T19C3.4 21ur-8796 asp-6 ZK1240.5 W06G6.t1 dhs-26 pcf-11 M03A8.6
21ur-15242 K11E4.t1 C13G3.9 jun-1 K11H12.8 C27A12.12 C05C10.3 B0457.2 tom-1 C34F6.5 rps-3A T04F3.4 asp-5 W02G9.4 21ur-15522 C10H11.11 W08G11.6 klp-4 mir-270 znf-207 T13H10.16 F54H12.9 21ur-14054 ifo-1 Y39B6A.1
mir-5550 ZC412.t2 C05D2.17 spgt-1 tba-7 rpn-9 ttr-44 acdh-3 taf-10 T22A3.t1 srw-54 21ur-14252 Y7A9C.1 K10D11.6 fbxa-26 rilp-1 C28G1.2 W07G4.11 cyp-13A4 C06E4.18 nspg-9 cgt-3 mdt-1.2 21ur-1359 F10D2.8
21ur-12386 M04C3.5 21ur-12496 K08B5.t1 T23F1.9 C37C3.16 C17F4.7 W09C2.10 21ur-2469 21ur-13583 drh-2 mir-8207 math-40 tofu-1 rheb-1 F12F6.13 K04A8.14 kgb-2 idhg-1 F20D1.15 21ur-8832 K08E7.t1 egrh-2 21ur-11705 21ur-15210
fars-1 mtr-4 F56C9.8 K10D11.5 dct-16 exc-13 rfgp-2 F22B7.t1 uncp-18 nrfl-1 cyp-33C7 21ur-4225 mrpl-9 Y20F4.11 vha-17 F56D5.6 linc-125 tag-65 C30G12.2 hmg-11 sec-15 gfat-1 sptl-1 nas-23 F01G12.t1
chil-23 cyn-8 clec-56 erh-1 gcsh-1 bath-36 rpl-22 21ur-8602 anr-33 R08F11.1 T19B4.9 pcn-1 rfc-4 cdd-1 C32D5.11 F19C6.4 C46H11.2 M18.6 21ur-14751 C45B2.13 lys-8 hid-1 cnnm-3 cdgs-1 Y43F8B.2
C55B7.3 ada-2 T05C3.6 W04C9.6 C25F6.t4 swsn-7 aqp-4 F25C8.1 ape-1 nhr-50 B0491.t2 21ur-10079 smu-2 ckb-4 isp-1 C28A5.12 ZC13.1 col-151 rad-51 C53B4.3 arrd-19 cebp-2 act-2 H15M21.1 R01H5.t1
nosr-1 shc-2 F28H7.3 gap-2 ptr-21 21ur-2888 C49A9.4 F19B10.1 21ur-3853 F12D9.7 ubql-1 T08A9.15 R173.10 gst-29 Y69H2.9 M03C11.3 D2021.6 stdh-4 clec-143 dnpp-1 nhr-144 sup-7 B0334.17 srx-5 vps-50
ugt-19 21ur-2321 W02G9.9 nspd-7 ceh-2 T26H2.15 F26E4.17 linc-153 R02D5.15 snx-3 21ur-12798 lmp-1 Y4C6B.t2 ads-1 ZK377.13 ech-5 thoc-3 ctc-3 tsp-2 F35A5.10 pyp-1 ZK563.t1 cfim-1 F47G4.9 Y53C10A.17
K04C2.t3 nspg-6 K01G5.11 tin-13 paqr-2 ttll-9 math-34 F10C1.t1 tag-234 bgal-2 W07G4.10 F42C5.4 B0285.t1 21ur-9826 F54E7.10 M01E10.5 allo-1 21ur-6261 fut-2 C04E7.t1 nhr-184 vps-26 C02B4.13 F47G9.4 sls-2.18
Y71A12B.31 Y51F10.7 C04C11.16 ucr-2.1 npr-13 scav-6 mir-271 C47D12.2 F38E11.25 ZC455.14 Y119C1B.10 K04A8.1 T22A3.11 T07E3.4 T08G5.18 trpp-10 hrg-1 W04G3.13 Y42A5A.11 nid-1 ncl-1 ZC412.12 21ur-6521 F41C6.7 C29E4.15
Y53G8AL.3 ufd-2 galt-1 pxmp-4 ssp-10 F42G10.4 gpx-7 dhs-30 T02D1.8 F09B9.8 gsy-1 T28B11.12 M176.14 C18H7.7 Y41D4A.4 F10G7.9 D1007.20 swp-1 clec-258 mrp-5 wrt-7 21ur-6689 D2005.4 F49H6.5 ekl-4
Y87G2A.1 F43C11.7 fbxa-76 K05F6.10 21ur-7684 trhr-1 T26G10.1 nhr-80 F26A3.7 Y60A3A.21 21ur-6793 M163.15 C29H12.2 sas-5 dif-1 ceh-79 F46F2.12 clec-241 eif-3.J F32A6.t1 W10G11.t1 C05B10.19 21ur-5470 21ur-13673 M163.11
Y56A3A.6 T07D3.2 timm-17B.1 mrps-31 21ur-5998 Y110A2AL.t2 T24E12.13 nuo-1 ccm-3 ipla-3 C01G10.7 cTel55X.1 C26B9.5 C02F12.t1 W04C9.2 linc-44 21ur-594 F20H11.1 C17C3.22 W05B2.8 Y39B6A.5 F26E4.14 T07E3.3 daf-19 snx-1
cest-4 arv-1 K02A11.7 vps-36 F01D5.12 F55A11.10 T28B11.5 skr-11 T01H3.5 mekk-3 F08C6.5 21ur-11493 21ur-12119 Y43D4A.t1 fbxa-162 nhr-55 catp-5 har-1 ubxn-3 ZC412.5 21ur-2322 C52B9.16 F29G6.4 baf-1 Y49F6B.2
abhd-12 ZK836.7 toe-2 alx-1 Y42G9A.3 ipla-7 VF15C11L.2 cth-1 Y39G10AR.24 R31.7 F27D4.9 kreg-1 K07C10.6 C17H12.32 rin-1 F02D10.14 F14F7.t1 fbxa-21 Y102A11A.9 F25B5.9 Y39G8B.9 K07C10.5 21ur-7280 F59E12.14 W03D8.2
F47C8.4 zip-12 C04G6.2 sup-6 C28A5.t2 21ur-10734 wrt-10 C01B7.9 C26F1.1 imb-1 R08H2.16 Y46E12BR.2 W01D2.3 rml-1 aps-3 mir-83 Y38F2AL.8 acox-1.5 R05D7.9 K02C4.7 C14F11.t1 C28H8.14 nhr-56 mocs-1 spp-14
21ur-13379 F11A10.9 math-39 Y54G2A.45 W02D7.8 F49F1.5 B0280.21 valv-1 tald-1 nduf-9 cyd-1 R10H1.1 21ur-2546 lact-9 Y65A5A.26 hrg-7 21ur-1067 T19C4.16 F35E12.9 rpl-39 F13B12.3 K03B8.18 spig-18 nhr-65 tbg-1
clec-4 abhd-3.2 T23F11.12 K11D9.7 hacl-1 K07E3.1 F28H6.t1 21ur-12080 F57A10.2 lec-12 T20F10.2 21ur-14571 21ur-13480 ZK285.2 ZK596.2 mrpl-37 R02D5.18 fbxa-60 K10C3.10 21ur-3369 21ur-9475 C36B7.6 nurf-1 ccch-1 C10A4.13
ssq-1 21ur-7810 ipla-1 C06B3.7 mir-5595 pho-14 ulp-2 ttr-23 hda-1 F16F9.4 F48G7.4 T27D12.10 C18H7.11 F25D1.5 F02E9.5 rsu-1 lgmn-1 C30E1.9 21ur-874 unc-108 pgm-3 rpn-13 pha-4 aak-2 tba-2
C49C3.21 suco-1 ugt-5 Y41D4A.6 aat-7 mrpl-49 21ur-206 W09C5.9 rps-23 T10B9.12 npp-11 ubr-4 T06E8.5 C01B9.1 C23G10.7 myrf-1 mfsd-8.3 F02D10.12 hpr-17 F08G5.t1 F33G12.t1 F42D1.13 F40B5.7 mans-3 F54D5.4
R13G10.5 Y47H9C.14 C40H5.13 F48F7.6 tba-4 C06E4.16 elt-2 npp-12 cyp-33E1 F58H1.6 gst-27 asp-4 crn-7 clec-173 T19H5.6 F21A3.11 F55G11.8 C12D12.1 21ur-6263 cisd-1 cyp-33C8 mcm-3AP hcp-6 mys-1 F26F4.14
ucr-2.2 unc-33 rpl-36A R173.9 T09F3.6 C24H12.4 gldi-4 rfp-1 sdz-6 ZK563.8 dao-4 gst-38 arrd-20 madf-6 K05B2.9 Y73E7A.1 ugt-29 arrd-18 acs-2 dlg-1 cars-1 slc-17.6 cdk-11.2 F21A3.t2 C03A3.8
unc-58 F26E4.7 mfsd-10 21ur-14027 F22B8.9 Y47G6A.7 21ur-6561 bcl-11 W09G12.9 sfxn-5 D1054.23 F52B5.9 unc-11 F42A10.11 mans-2 DC2.5 ZC518.8 21ur-9015 D1022.4 cyp-13A8 F33C8.9 T19E7.22 trpp-9 rps-26 vps-28
C14B1.3 rhy-1 Y70C5A.3 F26D11.12 dpy-27 H10D12.2 F35A5.8 W03F9.4 znf-782 hizr-1 F28A12.9 Y77E11A.7 F59C6.18 pfn-1 21ur-5146 math-33 F17H10.8 hmp-1 21ur-15386 pitp-1 F15H9.t1 sptf-2 vps-45 W09D6.5 F11C1.1
pqn-63 linc-53 oac-33 F42D1.t1 par-2 21ur-11559 idha-1 C31C9.7 cyn-4 kvs-3 Y49E10.21 Y73B6BL.t1 hex-3 21ur-8911 C50B8.5 H06A10.t1 sma-2 pals-31 F35B12.12 K06H7.2 lmtr-3 K06G5.10 ZK899.t1 21ur-10477 T06D8.17
F09E5.22 aps-2 C24H11.t1 Y57E12AL.1 mcu-1 btb-21 anc-1 T11F9.24 F47E1.t1 rpac-19 F48E3.t1 inpp-5K nhr-256 ncs-2 C49A9.1 Y71F9AM.7 T10B9.11 npa-1 K11C4.7 mcm-2 21ur-7539 D2024.14 21ur-12302 21ur-5375 R12C12.7
nhr-132 Y39A1A.28 slc-25A51 21ur-3159 ifbp-1 F09G8.7 T05E12.6 ugt-50 oac-49 nhr-202 nsf-1 F11A6.4 mul-1 M176.9 nhr-97 21ur-6544 fbxa-74 ZC8.6 spds-1 21ur-7980 fbxa-180 T16G1.6 tag-294 21ur-2480 bet-2
atp-3 cest-27 C35E7.4 Y17D7B.7 rpl-38 F20D6.5 F18H3.7 21ur-12894 F55C5.13 bre-1 Y7A9D.62 T21B10.10 EGAP9.3 C06H5.6 M02B1.3 21ur-4848 ife-2 daf-15 F09C12.2 F38A1.11 K02E7.6 oga-1 R12C12.6 Y102E9.5 C43D7.7
H13N06.10 C26F1.14 C18G1.9 M01F1.4 F55A12.16 chca-1 C34B7.1 F13A7.11 K04F10.3 K11D2.4 ero-1 B0365.10 chst-1 aqp-9 21ur-81 21ur-13186 mrp-3 C50F7.5 sly-1 vrp-1 21ur-15409 smu-1 fbxa-128 C33A11.2 Y48B6A.23
nsun-1 C05D11.13 alh-12 tpp-2 Y48G8AL.13 sfxn-1.5 K04A8.t3 21ur-12000 prp-40 B0244.10 glit-1 hst-2 acl-2 nduf-7 zak-1 twk-23 num-1 oatr-1 mlk-1 T16G12.9 knl-3 rab-5 ubxn-2 selt-1.1 F59B1.8
DL2.2

Factor: O76668
